# PMC7300082-41598 2020 66556 MOESM11 ESM.xlsx-Supplementary Table 10-TGIF1 TGIF1

Organism: Homo sapiens
Source: Enrichr library Rummagene transcription factors
Set type: gene sets mined from supplementary tables of open-access papers
Resource: https://rummagene.com/

Genes (32):
AHNAK, AK3, BTBD3, CCL2, CD44, CDK4, EIF1AX, EIF1AY, FERMT2, FNDC5, GALE, HAS2, IL7, LAMP3, LDHC, LSM7, OTUD6A, PAX3, PDE4DIP, PLA2G7, PLK1, PPP2R5B, PRDX6, PRKACA, RAD21,
RNF19B, SIRPA, TMEM97, TOMM22, TPD52, UQCRC1, USP15

Study: PMC7300082
